# negative regulation of brown fat cell differentiation (GO:1903444)

Organism: Mus musculus
Source: miEAA, GO Annotations mature

microRNAs (1):
- mmu-miR-128-3p
